# negative regulation of iron ion transmembrane transport (GO:0034760)

Organism: Mus musculus
Source: miEAA, GO Annotations indirect mature

microRNAs (12):
- mmu-miR-122-5p
- mmu-miR-124-3p
- mmu-miR-15a-5p
- mmu-miR-1b-5p
- mmu-miR-324-3p
- mmu-miR-466b-3p
- mmu-miR-466c-3p
- mmu-miR-466f-3p
- mmu-miR-466m-3p
- mmu-miR-466o-3p
- mmu-miR-466p-3p
- mmu-miR-9-5p
